# Clostridium Infections

Organism: Mus musculus
Source: Rat Genome Database disease ontology annotations
Evidence codes: IMP mutant phenotype; ISO sequence orthology

Infections with bacteria of the genus CLOSTRIDIUM.

Genes annotated directly (2):
- Il27 (interleukin 27): ISO PMID:29140433
- Marco (macrophage receptor with collagenous structure): exacerbates, IMP PMID:20810988

Further genes annotated to more specific terms (3):
Gsn, Il23a, Il33

Identifier: DOID:9006732
Synonyms: Clostridium Infection; Clostridium infectious disease; commensal Clostridium infectious disease
Parent terms: is a Gram-Positive Bacterial Infections
Child terms with annotated genes: Clostridium difficile colitis (2); gas gangrene (1)
